# Neutrophil, Colorectum, Colorectal Cancer

Organism: Homo sapiens
Source: CellMarker 2.0
Tissue: Colorectum
Condition: Colorectal Cancer

Marker genes (2):
- CSF3R (colony stimulating factor 3 receptor): review (PMID 31524634)
- FCGR3A (Fc gamma receptor IIIa): review (PMID 31524634)

Cell Ontology: CL:0000775
Papers: Immune overdrive signature in colorectal tumor subset predicts poor clinical outcome. The Journal of clinical investigation 2019 (PMID 31524634)
